Organism: Homo sapiens
Source: Harmonizome dataset HMDB Metabolites of Enzymes
Set type: metabolite
Association: protein-metabolite associations by manual literature curation
Measurement: association by literature curation

Genes (34):
APOA1 APOA4 APOA5 APOB APOC3 APOE CD36 CEL CES1 CETP CPT1A CPT1B CPT2 DGAT1 DGAT2 LIPA LIPC LIPE LIPF LIPG LPL MGLL MOGAT1 MOGAT2 MOGAT3
MTTP P4HB PLB1 PNLIP PNLIPRP1 PNLIPRP2 PNPLA3 PNPLA4 SLC27A1

Set: TG(24:1(15Z)/22:5(4Z,7Z,10Z,13Z,16Z)/20:4(8Z,11Z,14Z,17Z))
Link: http://www.hmdb.ca/metabolites/HMDB52280
